myopathy, lactic acidosis, and sideroblastic anemia 1
Mus musculus, Alliance of Genome Resources disease annotations

A myopathy, lactic acidosis, and sideroblastic anemia that has material basis in homozygous or compound heterozygous mutation in PUS1 on 12q24.

Identifier: DOID:0111185
Synonyms: MLASA1; PUS1-RELATED CONDITION
Parent terms: is a myopathy, lactic acidosis, and sideroblastic anemia
Evidence codes: IEA electronic annotation; TAS traceable author statement

Associated genes (1):
- Pus1 (pseudouridine synthase 1): implicated, TAS (Pus1<em1Yachu>) PMID:38450158 | implicated via orthology, IEA based on PUS1 (Hsa)
